GO term: intermembrane phospholipid transfer
Species: Gallus gallus
Database: Gene Ontology annotations
Description: The transport of phospholipids between membranes in which a phospholipid molecule is transported through an aqueous phase from the outer leaflet of a donor membrane to the outer leaflet of an acceptor membrane.
Identifier: GO:0120010
Parent terms: is a phospholipid transport; is a intermembrane lipid transfer
Aspect: biological process
Evidence codes: IEA electronic annotation

Genes annotated directly: involved in, IEA (4):
- OSBPL5 (oxysterol binding protein like 5)
- OSBPL8 (oxysterol binding protein like 8)
- PRELID3B (PRELI domain containing 3B)
- VAT1 (vesicle amine transport 1)
